GO term: positive regulation of renal sodium excretion
Species: Mus musculus
Database: Gene Ontology annotations
Description: Any process that increases the amount of sodium excreted in urine over a unit of time.
Identifier: GO:0035815
Parent terms: is a regulation of renal sodium excretion; is a positive regulation of secretion; is a positive regulation of multicellular organismal process
Regulates: positively regulates renal sodium excretion
Aspect: biological process
Evidence codes: IMP mutant phenotype; ISO sequence orthology

Genes annotated directly (3):
- Edn1 (endothelin 1): acts upstream of or within, IMP PMID:15314687
- Drd2 (dopamine receptor D2): acts upstream of or within, IMP PMID:11566895
- Trpv1 (transient receptor potential cation channel, subfamily V, member 1): involved in, ISO
